Organism: Homo sapiens
Source: HGNC gene groups

Members (2):
- MIR544B
- MIR544A

Gene group: MicroRNA MIR544 family (MIR544)
References: PMID:26181590, PMID:28804539.
Identifier: HGNC group 1799
Parent terms: subgroup of MicroRNAs (MIR)
